GO term: ectodermal cell fate commitment
Species: Mus musculus
Database: Gene Ontology annotations
Description: The cell differentiation process that results in commitment of a cell to become part of the ectoderm.
Identifier: GO:0001712
Synonyms: ectoderm cell fate commitment
Parent terms: is a cell fate commitment involved in formation of primary germ layer; part of ectoderm formation; part of ectodermal cell differentiation
Aspect: biological process
Evidence codes: IDA direct assay; IGI genetic interaction

Genes annotated directly (3):
- Ets2 (Ets proto-oncogene 2, transcription factor): acts upstream of or within, IGI with Elf5 (occurs in extraembryonic ectoderm) PMID:25446535
- Elf5 (E74-like factor 5): acts upstream of or within, IGI with Ets2 (occurs in extraembryonic ectoderm) PMID:25446535
- Pou5f1 (POU domain, class 5, transcription factor 1): acts upstream of or within, IDA (results in commitment to trophectodermal cell) PMID:10742100
